# HOXD8 (homeobox D8)

Organism: Homo sapiens
Source: ChEA3 tissue library, upper GI
Content: genes co-expressed with the factor in samples of this tissue

Co-expressed genes (300):
FBXO10, RP11-667M19.9, RPS20P21, RP11-934B9.3, MFNG, LEFTY2, CA4, PAPOLG, KRT17P7, RP11-631M21.7, PPIG, GJA4, APLN, BTNL9, GP6, NPM1P50, RPS3AP29, CLEC4GP1, EEF1A1P1, CROCCP4, PDCL3P5, RPL21P32, PRND, ARCN1, KRT17P5,
DERL2, KRT17P4, TNFSF10, CDH5, ECSCR, CHRNA1, ABI3, RPL13AP17, PCDH12, RP11-290L1.4, FLT4, TMEM44, IGFBP1, PTPN7, FKRP, CLDN5, LYPD8, RP11-395M19.1, RP11-504P24.5, LLPAC-136A2.1, MTND2P11, SERPINA12, RP11-411B10.4, GPAA1P1, RP11-693N9.2,
PRR29, NOTCH4, SLC22A20P, NDUFB1P2, GPIHBP1, TDRD9, CD93, KB-1396H2.2, ICAM2, ERG, TSPAN2, RHBDL3, WSCD1, ESAM, NXPH3, PIK3R6, LY6H, RP4-682C21.2, ADCY4, KDR, AC073465.3, IGFBP3, C5orf15, LIMS3, ARHGEF33,
DNM3, MAP4K2, ARHGAP29, LDLRAP1, VSIR, RAMP2, CEP295, MTCYBP14, TP53I11, CCDC88C, VCPKMT, ZFYVE16, C3orf49, HLX, RP11-235D19.2, RP11-427P5.2, MTND5P27, CTC-360G5.8, RP11-249L21.4, EGFL7, EDN1, ECE1, RPSAP11, WWTR1, PTH,
TBXA2R, PCDHGB6, CHEK2, RP11-727F15.14, MYO10, GNG11, CDK8, CYP7B1, RPS6KA2, CCL3P1, FAM110D, RERE, GAPDHP40, CBLN4, RHEB, RP11-507K12.1, NEIL3, PDIA3P1, FRS3, NPHP3-ACAD11, SHANK2, PRR13P5, NTAQ1, ASB13, CD34,
TBC1D3D, DOK3, RNF111, KCNB2, AC005176.2, ADA, HMGB1P41, PABPC1P3, DLL4, ORC3, PGF, RP11-157L3.11, TCOF1, TNFSF12-TNFSF13, RP11-1094M14.1, ACE, RPL5P28, FRMD8, TOP3B, DIPK1B, FAM89A, ETFBKMT, CENPW, SCARB1, YWHAZP3,
PROSER1, PPP1R3F, DIPK2B, ALKAL2, BTF3P10, ADAM15, PXDC1, BTF3L4P2, PGAM4, SULT6B1, CTAGE9, GIMAP4, ZC3H18, NUP85, RAB43P1, DNAJC19P9, DNAJC5G, ADSS1, FKBP4P6, AC243687.1, YME1L1P1, RP11-320L11.2, BDH2P1, RP5-1119A7.11, RP11-261C10.8,
DYNLL1P3, ASIP, AP000654.5, DCLRE1B, RP5-972B16.2, ZBTB39, ZNF836, ADAMTS13, PODXL, ZNF816, GGT7, HOXD1, HOXA13, HRCT1, RP11-972K6.1, RP11-1217F2.9, ZNF763, ADGRF5, NADK2, GDPD5, PTER, IGHV3-13, PDE4B, SGO1, SLC16A9,
EFNA1, C2CD4C, USP44, RP11-64B16.2, RP11-760D2.13, ZNF887P, TAS2R63P, STK10, OSTCP1, RP11-204K16.1, PRXL2A, HYLS1, SUCLG2P4, TMEM9, PPIE, AURKB, SUGP1, RPL36P2, CHAC1, KRT8P39, SLC22A25, PEX11G, SMDT1, NAPB, LDLRAD2,
CTC-554D6.1, ZNF622, SLC26A10P, TIGD5, WRNIP1, AC108938.5, RP11-309L24.4, KDM6A, SEPTIN2, PCDHGC5, RP11-849F2.10, MTMR10, TTPA, PTPRM, SYCE2, B3GALT4, CYP4F62P, SUPT3H, RNF141, SLC23A3, ANGEL1, HIRIP3, FBXL14, ZNF322P1, FAM124B,
GFUS, ATG16L1, PNRC2P1, MIF4GD, ZNF738, SRP72P2, EXOC5P1, LRFN5, EXTL3, CDC25C, LIPJ, KRT18P4, MAP4K5, CTD-2192J16.24, VDAC1P4, SOWAHD, TOP3BP1, FZD9, TMEM37, EEF1GP1, CFAP70, ATP2B1, SH3BGR, NRROS, CPLANE2,
FNBP1P1, NUDT2, SLC25A29, DCST2, PLAAT5, NUDT18, AL513523.1, AL513523.2, CDH24, STAG3L2, EPS8, TTK, KCNA5, RP11-124L9.1, CHIA, INSRR, AP000580.1, TIMELESS, SUDS3P1, HSP90AB7P, EFCAB14, EEF1A1P13, GTF2IP11, APOD, METTL4
